GO0003007 heart morphogenesis
Homo sapiens, miEAA, miRWalk GO mature

microRNAs (97):
- hsa-let-7a-5p
- hsa-let-7b-5p
- hsa-let-7c-5p
- hsa-let-7d-5p
- hsa-let-7e-5p
- hsa-let-7f-5p
- hsa-miR-1-3p
- hsa-miR-100-5p
- hsa-miR-101-3p
- hsa-miR-103a-3p
- hsa-miR-106a-5p
- hsa-miR-106b-5p
- hsa-miR-107
- hsa-miR-10a-5p
- hsa-miR-1180-3p
- hsa-miR-124-3p
- hsa-miR-125a-5p
- hsa-miR-125b-5p
- hsa-miR-126-3p
- hsa-miR-1260b
- hsa-miR-133a-3p
- hsa-miR-134-5p
- hsa-miR-138-5p
- hsa-miR-140-5p
- hsa-miR-141-3p
- hsa-miR-145-5p
- hsa-miR-147a
- hsa-miR-150-5p
- hsa-miR-155-5p
- hsa-miR-15a-5p
- hsa-miR-15b-5p
- hsa-miR-16-5p
- hsa-miR-17-5p
- hsa-miR-181a-5p
- hsa-miR-183-5p
- hsa-miR-186-5p
- hsa-miR-18a-3p
- hsa-miR-192-5p
- hsa-miR-193a-3p
- hsa-miR-193b-3p
- hsa-miR-195-5p
- hsa-miR-200b-3p
- hsa-miR-200c-3p
- hsa-miR-205-5p
- hsa-miR-20a-5p
- hsa-miR-20b-5p
- hsa-miR-21-5p
- hsa-miR-210-3p
- hsa-miR-215-5p
- hsa-miR-218-5p
- hsa-miR-221-3p
- hsa-miR-26a-5p
- hsa-miR-26b-5p
- hsa-miR-29a-3p
- hsa-miR-29b-3p
- hsa-miR-29c-3p
- hsa-miR-302a-3p
- hsa-miR-302d-3p
- hsa-miR-30a-5p
- hsa-miR-30b-5p
- hsa-miR-30c-5p
- hsa-miR-320a-3p
- hsa-miR-324-3p
- hsa-miR-324-5p
- hsa-miR-326
- hsa-miR-330-3p
- hsa-miR-331-3p
- hsa-miR-335-5p
- hsa-miR-338-3p
- hsa-miR-34a-5p
- hsa-miR-34b-3p
- hsa-miR-34b-5p
- hsa-miR-361-5p
- hsa-miR-372-3p
- hsa-miR-373-3p
- hsa-miR-375-3p
- hsa-miR-378a-3p
- hsa-miR-383-5p
- hsa-miR-421
- hsa-miR-423-3p
- hsa-miR-424-5p
- hsa-miR-454-3p
- hsa-miR-484
- hsa-miR-503-5p
- hsa-miR-504-5p
- hsa-miR-505-5p
- hsa-miR-520g-3p
- hsa-miR-520h
- hsa-miR-615-3p
- hsa-miR-7-5p
- hsa-miR-744-5p
- hsa-miR-877-3p
- hsa-miR-9-5p
- hsa-miR-92a-3p
- hsa-miR-93-3p
- hsa-miR-93-5p
- hsa-miR-98-5p
